EVX2 (even-skipped homeobox 2)
Homo sapiens, ChEA3 tissue library, muscle

Content: genes co-expressed with the factor in samples of this tissue

Co-expressed genes (300):
HOXD12 HTR1E EVX1 SLC39A2 ADAMTS20 RSPO4 GFRA3 LRFN5 ENTPD3 GGT1 KCNQ2 KDR EFNA2 CELSR3 HOXD11 MDK SEZ6L AKAP4 UNC5C FIGNL2 FREM1 ST6GALNAC3 HOXA13 RSPO2 PRAC2
SALL4 LIMD2 ATP7B IGDCC3 GALNT8 IL2RB SULT1C4 GPR20 LIN28A SYT10 REN PCDH17 CTAGE3P FGFR2 SLC22A2 MERTK TBX4 KIF26A TLX1 AFAP1L2 AC009014.3 IGLON5 ENTREP2 HOXD9 LIN28B
CRB2 CYB5A RP11-84C10.1 HOXB13 DSC2 LINGO1 FAM163B TTLL6 GULP1 ELFN1 SST APCDD1 CRHBP UNC5A ABCA4 SULT4A1 FERD3L GUCA1A TBXT SALL3 SEZ6L2 PAX2 FLT1 ELOVL2 PLPPR5
PITX2 ARID3A TSHZ1 CCDC178 PRAC1 ATP12A CNTNAP2 H2AJ STRA6 DLGAP3 RP11-736N17.11 HOXB8 B4GALNT4 DPY19L3 NUDT10 CPXM1 TEK MCHR1 DPP10 C1QTNF6 HOXD10 TIAM1 MDFI DRD2 TLE3
DSG2 BAMBI LAMC3 IQGAP2 TMEFF1 DIO3 TRIM71 PDZD4 RP11-500M10.1 MEIS3P2 NR0B1 FOXP4 KIF5C NPY LRRC3 CNTFR NRP2 APBA2 E2F5 PRMT2IP RBP3 SH3BP1 NDUFB4P11 WDR86 SELENOV
LTB ALOX15 SERPINB9 THSD7B CDX2 NTRK2 DKKL1 NID2 TMEM278 DNMT3B GPR63 SP6 EBF4 HS3ST3B1 FSCN1 CYP2A13 BAHCC1 CYSLTR2 N4BP2 LYN NLGN4X PELI1 CLXN DLK2 SOX14
ROBO2 URAD C2CD4C FBN3 TSPAN18 ARSI RPP25 IGF2BP1 NHLH2 GNG8 LINGO2 ZIC3 LY6G6D HIC2 PMP22 TMEM88 IGFBP3 COL26A1 SLITRK3 DPPA2 SSC4D HMGA2 DLG4 NUAK2 INAVA
GAD1 SEPTIN6 CLIP2 JAKMIP1 RP11-350D17.3 TUBB2B PHF21B RERG SLC16A9 LRP4 PARD6G FGFBP3 INPP5F COL3A1 TMEM63C PFN1P9 NDNF CPNE8 SPINDOC CCDC33 TENM4 FGF20 RP11-122L4.2 FOXA3 TDO2
CTBP2 TTLL8 F2RL1 LCN9 CDH24 QPRT ADARB2 ARHGEF3 NR5A1 ITM2C HMX1 CBX2 RP11-478H13.4 LRRN2 HUNK RNASEH1P1 EBI3 MCRIP2P1 MEST RAB3C PGGHG CRIPTOP7 BLMH RPL29P19 COL4A6
MMP28 EFNB1 LEF1 FKBP10 NRG3 ZBBX SHC2 TBX3 COLEC12 NT5DC2 CPNE2 BIK PALM3 HPSE2 COL5A1 DAMA-236L13.19 DMRTC1 JPH3 MYO6 SARM1 SLC32A1 TNFRSF9 NME4 FAM171A1 GPC6
CYP26A1 PLEKHA8 AC009133.22 TGFBR3 ZNF726 DADB-110M10.7 XXBAC-BPG32J3.19 MBNL3 NAT2 HNRNPA1 P3H1 L1CAM TSPAN11 BNIP3P9 BCRP3 KCNMB4 GNG13 RP11-393M18.5 CTD-2105E13.6 NPY1R SLC37A1 LPAR2 EBPL NFKB2 ARSL
CRTAC1 GRIN2D KDM2B RAC3 CRISPLD1 RP11-3L10.3 LRRC75B KLHDC8A MAGED4B DLL3 PCDH19 VANGL2 SPIN4 ZDHHC22 AC012512.1 SRC SLC22A3 TVP23C-CDRT4 SINHCAF NECAB2 AGXT2 EFNA3 ARHGEF16 BHLHE23 ZCCHC3
